Organism: Mus musculus
Source: Mouse Genome Informatics, Mammalian Phenotype annotations of single-gene genotypes

Genes whose perturbation gives this phenotype (173):
- Abca12: Abca12<el12>/Abca12<el12> PMID:18802465
- Aff3: Aff3<em1Andg>/Aff3<em1Andg> PMID:33961779
- Ahdc1: Ahdc1<em#Oro>/? PMID:35585237
- Akt1: Akt1<tm1Hem>/Akt1<tm1Hem> PMID:12783884
- Alkbh1 (alkB homolog 1, histone H2A dioxygenase): Alkbh1<tm1.1Lpkn>/Alkbh1<tm1.1Lpkn> PMID:18163532; Alkbh1<tm1Klng>/Alkbh1<tm1Klng> PMID:21072209
- Ano6: Ano6<tm1Avor>/Ano6<tm1Avor> PMID:22936354; Ano6<Gt(RRF355)Byg>/Ano6<Gt(RRF355)Byg> PMID:22936354
- Asap1: Asap1<Gt(RRS873)Byg>/Asap1<Gt(RRS873)Byg> PMID:31246957
- Atf4: Atf4<tm1Jml>/Atf4<tm1Jml> PMID:10885750
- Atg101: Atg101<em1Nmz>/Atg101<em1Nmz> PMID:33296658
- Atp23: Atp23<em1Cya>/Atp23<em1Cya> PMID:35682694
- Baiap2: Baiap2<Gt(XG757)Byg>/Baiap2<Gt(XG757)Byg> PMID:28067313
- Baz1b: Baz1b<MommeD10>/Baz1b<MommeD10> PMID:19099580
- Bicra: Bicra<em1Hzhg>/Bicra<em1Hzhg> PMID:36745292; Bicra<em2Hzhg>/Bicra<em2Hzhg> PMID:36745292
- Birc6: Birc6<tm1Nai>/Birc6<tm1Nai> PMID:15300255
- Bmp7: Bmp7<tm1.2Dgra>/Bmp7<tm1.2Dgra> PMID:19247966
- Bmper: Bmper<tm1Ysas>/Bmper<tm1Ysas> PMID:17035289; Bmper<tm2Ysas>/Bmper<tm2Ysas> PMID:17035289
- Brd7: Brd7<tm2a(EUCOMM)Wtsi>/Brd7<tm2a(EUCOMM)Wtsi> PMID:27444544
- Cadm1: Cadm1<Gt(Ayu21-W34)Imeg>/Cadm1<Gt(Ayu21-W34)Imeg> PMID:22084409
- can: can/can PMID:5548212
- Caprin1: Caprin1<tm1Mtok>/Caprin1<tm1Mtok> PMID:20861386
- Carm1: Carm1<tm1Mtb>/Carm1<tm1Mtb> PMID:12756295; Carm1<tm2.1Mtb>/Carm1<tm2.1Mtb> PMID:19897492
- Casc3: Casc3<Gt(RRU345)Byg>/Casc3<Gt(RRU345)Byg> PMID:27780844; Casc3<Gt(RRU345)Byg>/Casc3<tm1(KOMP)Vlcg> PMID:27780844
- Ccdc8: Ccdc8<tm1.2Yxi>/Ccdc8<tm1.2Yxi> PMID:31343991
- Ccp110: Ccp110<tm1.2Asw>/Ccp110<tm1.2Asw> PMID:26965371
- Cdkn1c: Cdkn1c<tm1Sje>/Cdkn1c<tm1Sje> PMID:9144284
- Chat: Chat<tm1Fhg>/Chat<tm1Fhg> PMID:12533614
- Chd2: Chd2<Gt(RRBO46)Byg>/Chd2<Gt(RRBO46)Byg> PMID:16810678
- Cited2 (Cbp/p300-interacting transactivator, with Glu/Asp-rich carboxy-terminal domain, 2): Cited2<tm1Jpmb>/Cited2<tm1Jpmb> PMID:11823447
- Cntrl: Cntrl<b2b1468.1Clo>/Cntrl<b2b1468.1Clo>; b2b1468Clo/b2b1468Clo
- Col27a1: Col27a1<tm1.2Rpbh>/Col27a1<tm1.2Rpbh> PMID:22206015
- Col2a1: Col2a1<tm1Prc>/Col2a1<+> PMID:7590256; Col2a1<Rgsc856>/Col2a1<+> PMID:21538020; Col2a1<Rgsc856>/Col2a1<Rgsc856> PMID:21538020; 2 more
- Cpap: Cpap<tm1a(EUCOMM)Wtsi>/Cpap<tm1a(EUCOMM)Wtsi> PMID:23166506
- Creb1: Creb1<tm3.1Gsc>/Creb1<tm3.1Gsc> PMID:21408140
- Csf2: Csf2<tm1Ard>/Csf2<tm1Ard> PMID:9915988
- Ctdp1: Ctdp1<em1.1Ntw>/Ctdp1<em1.1Ntw> PMID:33408128
- Cul4b: Cul4b<tm1.1Yxg>/Cul4b<+> PMID:22606329
- Cxcr4: Cxcr4<tm1Yzo>/Cxcr4<tm1Yzo> PMID:9634238
- Daam1: Daam1<Gt(RRT390)Byg>/Daam1<Gt(RRT390)Byg> PMID:21177343
- Dgkd (diacylglycerol kinase, delta): Dgkd<tm1Mtop>/Dgkd<tm1Mtop> PMID:17021016
- Dhfr: Dhfr<orana>/Dhfr<orana> PMID:26830229
- Dlg1: Dlg1<Gt(gt1.8geo)1Ber>/Dlg1<Gt(gt1.8geo)1Ber> PMID:16105026
- Dppa4: Dppa4<tm1.1Hjf>/Dppa4<tm1.1Hjf> PMID:19332562
- E2f4: E2f4<tm1Jrn>/E2f4<tm1Jrn> PMID:10983977
- Eef2: Eef2<tm1.1Lepp>/Eef2<tm1.1Lepp> PMID:22869748
- Egfr: Egfr<tm1Rdk>/Egfr<tm1Rdk> PMID:7630400
- Eif4b: Eif4b<tm1.2Smoc>/Eif4b<tm1.2Smoc> PMID:34566982
- Elovl4 (ELOVL fatty acid elongase 4): Elovl4<tm1Kzh>/Elovl4<tm1Kzh> PMID:17254625
- Elp2: Elp2<em1Bjw>/Elp2<em2Bjw> PMID:33976153; Elp2<em2Bjw>/Elp2<em3Bjw> PMID:33976153
- Eri1 (exoribonuclease 1): Eri1<tm1.2Anse>/Eri1<tm1.2Anse> PMID:18438418
- Fbxw8: Fbxw8<Gt(RRT057)Byg>/Fbxw8<Gt(RRT057)Byg> PMID:17998335
- Fgf10: Fgf10<tm1Wss>/Fgf10<tm1Wss> PMID:9784490
- Fgfr2: Fgfr2<tm3Dsn>/Fgfr2<tm3Dsn> PMID:11180951; Fgfr2<tm1.1Dor>/Fgfr2<hob> PMID:24956260
- Flnc: Flnc<tm1Lmk>/Flnc<tm1Lmk> PMID:16914736
- Fos: Fos<tm1Wag>/Fos<tm1Wag> PMID:11069886
- Foxc1: Foxc1<ch>/Foxc1<ch> PMID:25808752
- Frs2: Frs2<tm2Schl>/Frs2<tm2Schl> PMID:15569927
- Fst: Fst<tm1Zuk>/Fst<tm1Zuk> PMID:7885475
- Fubp1: Fubp1<tm1.1Dlev>/Fubp1<tm1.1Dlev> PMID:26774856
- Gabpa: Gabpa<Gt(XH074)Byg>/Gabpa<Gt(XH074)Byg> PMID:15361867
- Gcn1: Gcn1<em2Itohk>/Gcn1<em2Itohk> PMID:32324833
- Ghr: Ghr<tm1Jjk>/Ghr<tm1Jjk> PMID:10342852
- Gjb2: Gjb2<tm1Mony>/Gjb2<tm1Mony> PMID:14686892
- Glg1: Glg1<Gt(KST005)Byg>/Glg1<Gt(KST005)Byg> PMID:20023171; Glg1<tm1Brle>/Glg1<tm1Brle> PMID:20530870
- Grb10: Grb10<tm1.1Fuis>/Grb10<+> PMID:19174477
- Hba: Hba<tm1Paz>/Hba<tm1Paz> PMID:7550311
- Hemgn: Hemgn<em1Xguo>/Hemgn<em1Xguo> PMID:35297980
- Hic1: Hic1<tm1Sbb>/Hic1<tm1Sbb> PMID:10655551
- Hlx: Hlx<tm1Rph>/Hlx<tm1Rph> PMID:16854219
- Hspa5: Hspa5<tm1Aoe>/Hspa5<tm1Aoe> PMID:17464327
- Ihh: Ihh<tm1Amc>/Ihh<tm1Amc> PMID:10821773
- Impa1: Impa1<Rgsc01846>/Impa1<Rgsc01846> PMID:24554717
- Ing5: Ing5<tm1.1Avo>/Ing5<tm1.1Avo> PMID:37275850
- Itgb1 (integrin beta 1 (fibronectin receptor beta)): Itgb1<tm2Son>/Itgb1<tm2Son> PMID:12620989
- Jak1: Jak1<tm1.1Kuw>/Jak1<tm1.1Kuw> PMID:27671227
- Kat2a: Kat2a<tm1Roth>/Kat2a<tm3Roth> PMID:18330926
- Kat6a: Kat6a<tm1b(EUCOMM)Wtsi>/Kat6a<tm1b(EUCOMM)Wtsi> PMID:24646517
- Kcnj13: Kcnj13<tm1(KOMP)Vlcg>/Kcnj13<tm1(KOMP)Vlcg> PMID:26402555
- Kdm2b (lysine (K)-specific demethylase 2B): Kdm2b<tm1Nobu>/Kdm2b<tm1Nobu> PMID:21220025
- Kdm6b: Kdm6b<tm1.1Cdcn>/Kdm6b<tm1.1Cdcn> PMID:25587042
- Kidins220: Kidins220<tm1.2Fces>/Kidins220<tm1.2Fces> PMID:22048155
- Kif4: Kif4<em1Noh>/Y PMID:36482480
- Kit: Kit<W-3Bao>/Kit<W-3Bao> PMID:20536544
- Kitl: Kitl<Sl-20J>/Kitl<Sl-20J> PMID:12881302
- Lama5: Lama5<tm1Jhm>/Lama5<tm1Jhm> PMID:9852162
- Lamc1: Lamc1<tm1Umr>/Lamc1<tm1Umr> PMID:12015298
- Larp7: Larp7<tm1Ymat>/Larp7<tm1Ymat> PMID:23154982
- Lifr: Lifr<tm1Imx>/Lifr<tm1Imx> PMID:28334964
- Lig4 (ligase IV, DNA, ATP-dependent): Lig4<tm1Fwa>/Lig4<tm1Fwa> PMID:9823897
- Lmnb1: Lmnb1<tm1Yxz>/Lmnb1<tm1Yxz> PMID:22116031
- Lpar4: Lpar4<tm1Sati>/Y PMID:20713964; Lpar4<tm1Sati>/Lpar4<tm1Sati> PMID:20713964
- Lsr: Lsr<tm1Mdar>/Lsr<tm1Mdar> PMID:15265030
- Mad2l1bp: Mad2l1bp<tm1.2Itl>/Mad2l1bp<tm1.2Itl> PMID:27374329
- Mad2l2: Mad2l2<tm1.1Mpz>/Mad2l2<tm1.1Mpz> PMID:24009519
- Maea (macrophage erythroblast attacher): Maea<Gt(XG702)Byg>/Maea<Gt(XG702)Byg> PMID:16707498
- Mcm3: Mcm3<tm1.1Geno>/Mcm3<tm1.1Geno> PMID:26456157
- Med31: Med31<l11Jus15>/Med31<l11Jus15> PMID:20347762
- Meis2: Meis2<tm1.2Zkoz>/Meis2<tm1.2Zkoz> PMID:26545946
- Mest (mesoderm specific transcript): Mest<tm1Masu>/Mest<+> PMID:9771709
- Met: Met<tm1Cbm>/Met<tm1Cbm> PMID:7651534
- Mgat2: Mgat2<tm1.1Jxm>/Mgat2<tm1.1Jxm> PMID:11805078
- Mia3: Mia3<tm1Lex>/Mia3<tm1Lex> PMID:21606205
- Mmachc: Mmachc<tm1.1(NCOM)Mfgc>/Mmachc<tm1.1(NCOM)Mfgc> PMID:32941884; Mmachc<em1.1Poche>/Mmachc<em1.1Poche> PMID:32941884
- Mnt: Mnt<tm1.1Awb>/Mnt<tm1.1Awb> PMID:15028671
- Mnx1: Mnx1<tm1Jhk>/Mnx1<tm1Jhk> PMID:10471502
- Morf4l1: Morf4l1<tm1Kto>/Morf4l1<tm1Kto> PMID:15798182
- Mv: Mv/Mv PMID:1180391
- Myc: Myc<tm1Atp>/Myc<+> PMID:11742404
- Mycn: Mycn<tm1Jrt>/Mycn<tm1Par> PMID:8287798
- Nedd4: Nedd4<Gt(XA209)Byg>/Nedd4<Gt(XA209)Byg> PMID:18812566
- Nfib: Nfib<tm1Rmg>/Nfib<tm1Rmg> PMID:21931569
- Nipbl: Nipbl<Gt(RRS564)Byg>/Nipbl<+> PMID:19763162
- Nog (noggin): Nog<tm1Amc>/Nog<tm1Amc> PMID:16598734
- Nova1: Nova1<tm1Rbd>/Nova1<tm1Rbd> PMID:10719891
- Nprl3: Nprl3<tm1.1Drhi>/Nprl3<tm1.1Drhi> PMID:22538705
- Nsd2: Nsd2<tm1Ykan>/Nsd2<tm1Ykan> PMID:19483677
- Nxn: Nxn<tm1Hmik>/Nxn<tm1Hmik> PMID:20970343
- Otud6b: Otud6b<tm1b(EUCOMM)Wtsi>/Otud6b<tm1b(EUCOMM)Wtsi> PMID:28343629
- Pak1ip1 (PAK1 interacting protein 1): Pak1ip1<mray>/Pak1ip1<mray> PMID:23935987
- Patz1 (POZ (BTB) and AT hook containing zinc finger 1): Patz1<tm1Pchi>/Patz1<tm1Pchi> PMID:22886576
- Pax6: Pax6<Sey-Dey>/Pax6<+> PMID:103464
- Pdgfa: Pdgfa<tm1Cbet>/Pdgfa<tm1Cbet> PMID:8681381
- Pds5a: Pds5a<tm1.1Alos>/Pds5a<tm1.1Alos> PMID:24141881
- Pgap1: Pgap1<m1Nisw>/Pgap1<m1Nisw> PMID:23213481
- Phf20: Phf20<Gt(XN131)Byg>/Phf20<Gt(XN131)Byg> PMID:22072714
- Pign: Pign<m1Nisw>/Pign<m1Nisw> PMID:23213481
- Pknox1: Pknox1<Gt(OST71835)Lex>/Pknox1<Gt(OST71835)Lex> PMID:16847320
- Plod2 (procollagen lysine, 2-oxoglutarate 5-dioxygenase 2): Plod2<tm1.1Krako>/Plod2<tm1.1Krako> PMID:39088537
- Plxnd1: Plxnd1<em1Zho>/Plxnd1<em1Zho> PMID:34791216
- Pogz: Pogz<tm1.2Jrk>/Pogz<tm1.2Jrk> PMID:29898395
- Pole3: Pole3<tm1(KOMP)Vlcg>/Pole3<tm1(KOMP)Vlcg> PMID:32553171
- Pole4: Pole4<tm1(KOMP)Vlcg>/Pole4<tm1(KOMP)Vlcg> PMID:29754823
- Polr2a: Polr2a<tm2Cdn>/Polr2a<tm2Cdn> PMID:10071215; Polr2a<tm2Cdn>/Polr2a<+> PMID:10071215
- Pomgnt2: Pomgnt2<tm1Kkat>/Pomgnt2<tm1Kkat> PMID:24256719
- Ppard: Ppard<tm1Jps>/Ppard<tm1Jps> PMID:10866668
- Psen1: Psen1<tm1Pcw>/Psen1<tm1Pcw> PMID:9153393; Psen1<tm1.1Tcs>/Psen1<tm1.1Tcs> PMID:21725313; Psen1<tm1Shn>/Psen1<tm1.1Tcs> PMID:21725313; 1 more
- Psmf1: Psmf1<em1Hs>/Psmf1<em1Hs> PMID:31754024; Psmf1<tm1a(EUCOMM)Hmgu>/Psmf1<tm1a(EUCOMM)Hmgu> PMID:31754024
- Pth1r: Pth1r<tm1Hmk>/Pth1r<tm1Hmk> PMID:10696074
- Rb1: Rb1<tm1Brd>/Rb1<tm1Brd> PMID:1406932
- Rec8: Rec8<tm1Mjm>/Rec8<tm1Mjm> PMID:15935783
- Rgcc: Rgcc<tm1(KOMP)Wtsi>/Rgcc<tm1(KOMP)Wtsi> PMID:23695833
- Rnaseh2a: Rnaseh2a<tm1Crh>/Rnaseh2a<tm1Crh> PMID:26880576
- Rxra: Rxra<tm1.1Pcn>/Rxra<tm1.1Pcn> PMID:19255444
- Safb: Safb<tm1So>/Safb<tm1So> PMID:15798188
- Samd1: Samd1<tm1Pfi>/Samd1<tm1Pfi> PMID:36810619
- Scrib: Scrib<Crc>/Scrib<Crc> PMID:12112872
- Senp1: Senp1<Gt(XG001)Byg>/Senp1<Gt(XG001)Byg> PMID:17981124
- Shh: Shh<tm1Amc>/Shh<tm1Amc> PMID:10821773
- Ski: Ski<tm1Cco>/Ski<tm1Cco> PMID:9284043
- Slc38a4: Slc38a4<em#Smtb>/Slc38a4<+> PMID:31570606; Slc38a4<em#Smtb>/Slc38a4<em#Smtb> PMID:31570606
- Slc7a7: Slc7a7<em1(IMPC)Bay>/Slc7a7<em1(IMPC)Bay> PMID:32504080
- Smarcad1: Smarcad1<tm1Gos>/Smarcad1<tm1Gos> PMID:10415348
- Smc6: Smc6<tm1Arln>/Smc6<tm1Arln> PMID:23518413
- Smg9 (SMG9 nonsense mediated mRNA decay factor): Smg9<em1(IMPC)J>/Smg9<em1(IMPC)J> PMID:27018474
- Sod2: Sod2<tm1Cje>/Sod2<tm1Cje> PMID:11677043
- Sp2: Sp2<tm1Sus>/Sp2<tm1Sus> PMID:20221402
- Ssr1: Ssr1<Gt(ble-lacZl)16Brr>/Ssr1<Gt(ble-lacZl)16Brr> PMID:17015483
- Stag1: Stag1<Gt(P099A04)Wrst>/Stag1<Gt(P099A04)Wrst> PMID:22415365
- Stx1a: Stx1a<tm1Gwz>/Stx1a<tm1Gwz> PMID:18713622
- Sucla2: Sucla2<Gt(SAbetageo)1Bhg>/Sucla2<Gt(SAbetageo)1Bhg> PMID:24271779
- Suco: Suco<Gt(KST050)Byg>/Suco<Gt(KST050)Byg> PMID:20440000
- Terc: Terc<tm1Rdp>/Terc<tm1Rdp> PMID:15084742
- Tex19.1: Tex19.1<tm1.2Ics>/Tex19.1<tm1.2Ics> PMID:23674551
- Tmem94: Tmem94<em1Mcvm>/Tmem94<em1Mcvm> PMID:30526868
- Tnip1: Tnip1<tm1.1Ama>/Tnip1<tm1.1Ama> PMID:19060883
- Tnnt3: Tnnt3<tm2a(KOMP)Wtsi>/Tnnt3<+> PMID:23775847; Tnnt3<tm2a(KOMP)Wtsi>/Tnnt3<tm2a(KOMP)Wtsi> PMID:23775847
- Trim71: Trim71<Gt(XA144)Byg>/Trim71<Gt(XA144)Byg> PMID:19098426
- Trp63: Trp63<tm1Sin>/Trp63<tm1Sin> PMID:22274697
- Trpm6: Trpm6<tm1.1Rws>/Trpm6<tm1.1Rws> PMID:19692351
- Vangl2: Vangl2<M1Yzcm>/Vangl2<+> PMID:23359061
- Vcan: Vcan<tm2Hwat>/Vcan<tm2Hwat> PMID:22692047
- Wiz: Wiz<em1Ccpcz>/Wiz<em1Ccpcz> PMID:34150743
- Ybx1: Ybx1<tm1Ley>/Ybx1<tm1Ley> PMID:16954378
- Zswim8: Zswim8<em#Dpbl>/Zswim8<em#Dpbl> PMID:37532519

Further genes annotated to more specific terms (58):
Adam17, Ank1, Atmin, Atxn2l, Brca2, C3, Cbfa2t2, Cited1, Csnk1d, Dgat2, Dnm3os, Dph1, E2f3, Ehmt1, Elovl1, Emb, Fgf9, Foxj1, Gjb5, Gpc6, Hells, Hgf, Igf2, Igf2bp1, Igf2r,
Inf2, Irs1, Lgr4, Lin28a, Llgl2, Mapk6, Meg3, Mir92-1, Mymx, Nabp2, Nkx2-1, Nmnat2, Nosip, Oga, Ola1, Phlda2, Plagl1, Plk2, Pon3, Pptc7, Ptp4a2, Raf1, Sin3b, Slc17a6, Slc43a2,
Slc52a3, Ssr3, Stac3, Synb, Thoc2, Trip11, Wbp11, Wdfy3

Phenotype: decreased fetal size
smaller proportions of a fetus compared to littermates (sensu Mus: from E14 through birth)
Identifier: MP:0004200
Synonyms: decreased foetal size; reduced fetal size; reduced foetal size
Parent terms: is a abnormal fetal size
Child terms with annotated genes: decreased fetal weight (78)
